Organism: Caenorhabditis elegans
Source: WormEnrichr library Coexpression Predicted GO Biological Process 2018
Set type: genes predicted for the term from their co-expression with genes already linked to it

Genes (184):
kcc-2, cpna-5, scd-2, lim-4, unc-41, F10E7.9, gar-1, unc-13, nca-2, ida-1, npr-28, unc-82, ncr-1, hif-1, fbl-1, bar-1, snt-4, flp-7, dop-2, daf-7, cdka-1, aldo-1, cdkl-1, unc-104, mec-3,
plc-1, acy-1, mec-1, deg-3, ptl-1, slo-2, unc-9, ckr-2, pah-1, lin-2, lgc-4, twk-43, nep-2, kcnl-2, madd-4, unc-77, unc-58, unc-25, rbf-1, dop-5, vha-20, npr-16, dop-1, glr-1, pde-4,
fut-8, unc-18, gcy-32, pde-1, tag-180, unc-80, unc-36, mdl-1, tbc-16, irk-1, tig-2, slo-1, unc-103, exc-7, syd-1, tbc-18, camt-1, glr-5, lgc-58, tax-6, unc-10, trp-1, unc-73, gcy-8, kin-29,
egl-10, egl-8, kin-2, bbs-8, aat-5, rga-6, rab-3, flp-1, tyra-3, unc-14, egl-21, tom-1, clip-1, F21D12.3, eat-4, snt-5, cccp-1, jph-1, unc-7, mec-4, sol-1, snet-1, lgc-38, snf-3, npr-27,
tmc-1, acr-15, lgc-56, bug-1, jnk-1, lin-18, ncx-4, unc-43, unc-79, kvs-1, qui-1, daf-37, npr-3, nlp-1, ccb-1, gbb-1, avr-15, mrp-1, gnrr-4, ser-2, lgc-39, cca-1, tpa-1, acy-3, nlp-14,
egl-23, unc-86, exc-5, unc-49, cha-1, unc-2, lgc-57, egl-2, mec-7, glc-3, lgc-41, avr-14, cab-1, sbt-1, frm-3, rgs-3, rab-37, mgl-3, acy-2, che-12, egl-19, gpcp-1, unc-8, gbb-2, cat-1,
cmk-1, twk-17, flp-11, F43C9.2, dgk-1, cka-2, dlk-1, mec-9, lgc-50, cal-4, gpa-7, aex-3, F26E4.3, gpa-17, snt-1, inpp-1, lite-1, mgl-2, acr-12, pdfr-1, saeg-1, dop-3, mec-18, flp-9, ceh-18,
kin-1, gcy-28, npr-18, cup-4, jun-1, trk-1, marc-5, gar-2, abts-3

Gene list: cation transmembrane transport (GO:0098655)
